Organism: Rattus norvegicus
Source: MSigDB C2, Enrichment Map gene sets
Note: members projected from human orthologs

Genes (8):
Ywhah, Plk3, Cdc25c, Chek1, Atm, Atr, Tp53, Chek2

Pathway: BIOCARTA_PLK3_PATHWAY
